Organism: Macaca mulatta
Source: Gene Ontology annotations
Aspect: biological process
Evidence codes: IEA electronic annotation

Genes annotated directly (1):
- NME6 (NME/NM23 nucleoside diphosphate kinase 6): involved in, IEA

Further genes annotated to more specific terms (5):
- UCK2 (uridine-cytidine kinase 2)
- UCKL1 (uridine-cytidine kinase 1 like 1)
- UPP1 (uridine phosphorylase 1)
- CDA (cytidine deaminase)
- UCK1 (uridine-cytidine kinase 1)

GO term: pyrimidine ribonucleotide salvage
The pathway by which pyrimidine bases or pyrimidine ribonucleosides from pyrimidine nucleotide breakdown are converted back to pyrimidine ribonucleotides. The salvage pathway is important where there is no de novo pyrimidine nucleotide biosynthesis.
Identifier: GO:0010138
Parent terms: is a pyrimidine ribonucleotide biosynthetic process; is a pyrimidine nucleotide salvage
Child terms with annotated genes: UMP salvage (5); CTP salvage (3)
